Organism: Canis lupus familiaris
Source: Gene Ontology annotations
Aspect: molecular function
Evidence codes: IBA biological aspect of ancestor; IEA electronic annotation

Genes annotated directly (2):
- FUCA1: enables, IEA; IBA
- FUCA2: enables, IEA; IBA

GO term: alpha-L-fucosidase activity
Catalysis of the reaction: an alpha-L-fucoside + H2O = an alcohol + L-fucose.
Identifier: GO:0004560
Parent terms: is a fucosidase activity
